Organism: Gallus gallus
Source: Gene Ontology annotations
Aspect: biological process
Evidence codes: IBA biological aspect of ancestor; IEA electronic annotation

Genes annotated directly (3):
- CBLN2 (cerebellin 2 precursor): involved in, IBA; IEA
- CBLN3 (cerebellin 3 precursor): involved in, IBA; IEA
- CBLN1 (cerebellin 1 precursor): involved in, IBA; IEA

Genes annotated directly: involved in, IBA (5):
- A0A8V0ZX27
- C1QL1 (complement C1q like 1)
- C1QL2 (complement component 1, q subcomponent-like 2)
- C1QL3 (complement C1q like 3)
- C1QTNF3 (C1q and TNF related 3)

Further genes annotated to more specific terms (4):
CNR2 GUCY1A3 NTRK2 PLAT

GO term: trans-synaptic signaling, modulating synaptic transmission
Cell-cell signaling between presynapse and postsynapse, across the synaptic cleft, that modulates the synaptic transmission properties of the synapse.
Identifier: GO:0099550
Parent terms: is a modulation of chemical synaptic transmission; is a trans-synaptic signaling
Child terms with annotated genes: trans-synaptic signaling by BDNF, modulating synaptic transmission (2); trans-synaptic signaling by lipid, modulating synaptic transmission (1); trans-synaptic signaling by soluble gas, modulating synaptic transmission (1); trans-synaptic signaling by trans-synaptic complex, modulating synaptic transmission (2)
